Term: glucose metabolism disease
Species: Homo sapiens
Database: DISEASES (Jensen lab), knowledge channel; confidence from 1 to 5
Description: A carbohydrate metabolic disorder that is characterized by blood glucose levels which cannot be maintained within the normal range.
Identifier: DOID:4194
Synonyms: disorder of glucose metabolism; glucose metabolic disorder; glucose metabolic disorders; glucose metabolism disorder; glucose metabolism disorders
Parent terms: is a carbohydrate metabolic disorder
Child terms with annotated genes: triosephosphate isomerase deficiency (1); phosphoglycerate kinase 1 deficiency (1); diabetes mellitus (100); hypoglycemia (10)

Genes annotated directly: confidence 5, MedlinePlus | confidence 4, UniProtKB-KW (24):
- FOXP3 (forkhead box P3)
- APPL1 (adaptor protein, phosphotyrosine interacting with PH domain and leucine zipper 1)
- IRS1 (insulin receptor substrate 1)
- KCNJ11 (potassium inwardly rectifying channel subfamily J member 11)
- INS (insulin)
- ABCC8 (ATP binding cassette subfamily C member 8)
- TCF7L2 (transcription factor 7 like 2)
- HNF4A (hepatocyte nuclear factor 4 alpha)
- PTPN22 (protein tyrosine phosphatase non-receptor type 22)
- HNF1A (HNF1 homeobox A)
- PAX4 (paired box 4)
- CEL (carboxyl ester lipase)
- CTLA4 (cytotoxic T-lymphocyte associated protein 4)
- BLK (BLK proto-oncogene, Src family tyrosine kinase)
- CDKAL1 (CDKAL1 threonylcarbamoyladenosine tRNA methylthiotransferase)
- SUMO4 (small ubiquitin like modifier 4)
- IL2RA (interleukin 2 receptor subunit alpha)
- KCNQ1 (potassium voltage-gated channel subfamily Q member 1)
- HNF1B (HNF1 homeobox B)
- CCR5 (C-C motif chemokine receptor 5)
- GCK (glucokinase)
- NEUROD1 (neuronal differentiation 1)
- KLF11 (KLF transcription factor 11)
- PDX1 (pancreatic and duodenal homeobox 1)

Genes annotated directly: confidence 4, UniProtKB-KW (64):
- ADIPOQ (adiponectin, C1Q and collagen domain containing)
- ADRB3 (adrenoceptor beta 3)
- AGPAT2 (1-acylglycerol-3-phosphate O-acyltransferase 2)
- AKT2 (AKT serine/threonine kinase 2)
- ALMS1 (ALMS1 centrosome and basal body associated protein)
- ANGPTL8 (angiopoietin like 8)
- BCAR1 (BCAR1 scaffold protein, Cas family member)
- BSCL2 (BSCL2 lipid droplet biogenesis associated, seipin)
- CAPN10 (calpain 10)
- CAV1 (caveolin 1)
- CAVIN1 (caveolae associated protein 1)
- CD38 (CD38 molecule)
- CELA2A (chymotrypsin like elastase 2A)
- CISD2 (CDGSH iron sulfur domain 2)
- CLEC16A (C-type lectin domain containing 16A)
- CLPS (colipase)
- DCAF17 (DDB1 and CUL4 associated factor 17)
- DMXL2 (Dmx like 2)
- DNAJC3 (DnaJ heat shock protein family (Hsp40) member C3)
- DUT (deoxyuridine triphosphatase)
- DYRK1B (dual specificity tyrosine phosphorylation regulated kinase 1B)
- EIF2AK3 (eukaryotic translation initiation factor 2 alpha kinase 3)
- ENPP1 (ectonucleotide pyrophosphatase/phosphodiesterase 1)
- GCGR (glucagon receptor)
- GLIS3 (GLIS family zinc finger 3)
- GSK3A (glycogen synthase kinase 3 alpha)
- GSK3B (glycogen synthase kinase 3 beta)
- GYS1 (glycogen synthase 1)
- IER3IP1 (immediate early response 3 interacting protein 1)
- IFIH1 (interferon induced with helicase C domain 1)
- INPPL1 (inositol polyphosphate phosphatase like 1)
- INSR (insulin receptor)
- LEP (leptin)
- LIPE (lipase E, hormone sensitive type)
- MAFA (MAF bZIP transcription factor A)
- MANF (mesencephalic astrocyte derived neurotrophic factor)
- MAPK8IP1 (mitogen-activated protein kinase 8 interacting protein 1)
- MCF2L2 (MCF.2 cell line derived transforming sequence-like 2)
- MIA3 (MIA SH3 domain ER export factor 3)
- MT-ND1 (mitochondrially encoded NADH dehydrogenase 1)
- PCYT1A (phosphate cytidylyltransferase 1A, choline)
- PLAGL1 (PLAG1 like zinc finger 1)
- PPARG (peroxisome proliferator activated receptor gamma)
- PPP1R15B (protein phosphatase 1 regulatory subunit 15B)
- PPP1R3A (protein phosphatase 1 regulatory subunit 3A)
- PTF1A (pancreas associated transcription factor 1a)
- PTPRN (protein tyrosine phosphatase receptor type N)
- PTPRN2 (protein tyrosine phosphatase receptor type N2)
- RETN (resistin)
- RFX6 (regulatory factor X6)
- SH2B3 (SH2B adaptor protein 3)
- SLC16A11 (solute carrier family 16 member 11)
- SLC16A13 (solute carrier family 16 member 13)
- SLC19A2 (solute carrier family 19 member 2)
- SLC2A4 (solute carrier family 2 member 4)
- SLC30A8 (solute carrier family 30 member 8)
- STAT3 (signal transducer and activator of transcription 3)
- TBC1D4 (TBC1 domain family member 4)
- TRMT10A (tRNA methyltransferase 10A)
- UCP1 (uncoupling protein 1)
- UCP3 (uncoupling protein 3)
- WFS1 (wolframin ER transmembrane glycoprotein)
- YIPF5 (Yip1 domain family member 5)
- ZFP57 (ZFP57 zinc finger protein)

Genes annotated directly: confidence 5, MedlinePlus (14):
TPI1, HADH, GLUD1, IL6, ITPR3, SLC16A1, HLA-DQB1, HLA-DQA1, IGF2BP2, UCP2, HLA-DRB1, PGK1, OAS1, MTNR1B

Genes annotated directly: confidence 4, AmyCo (4):
- APCS (amyloid P component, serum)
- APOE (apolipoprotein E)
- HSPG2 (heparan sulfate proteoglycan 2)
- IAPP (islet amyloid polypeptide)

Further genes annotated to more specific terms (1):
- CPT1A (carnitine palmitoyltransferase 1A)
